# Congenital diverticulum of pharynx

Organism: Homo sapiens
Source: DisGeNET, all sources
Class: Congenital Abnormality

Score below 0.1, mostly text-mined (10):
CALCA FOXI1 HOXA3 TBX1 PAX8 FOXN1 GCM2 RIPPLY3 FRAS1 FOXI3

UMLS: C0392485
